Carcinoma, Ductal, Breast
Homo sapiens, Comparative Toxicogenomics Database

Identifier: MESH:D018270

Marker or mechanism genes (12):
- ATF4 (activating transcription factor 4): PMID 14604972
- CDH1 (cadherin 1): PMID 17660459, 8557030
- BAG1 (BAG cochaperone 1): PMID 19066611
- SERPINB5 (serpin family B member 5): PMID 19944674
- PTGS2 (prostaglandin-endoperoxide synthase 2): PMID 21153458
- CD274 (CD274 molecule): PMID 16611412
- CLDN4 (claudin 4): PMID 19142967
- ERBB2 (erb-b2 receptor tyrosine kinase 2): PMID 28235801
- NHERF1 (NHERF family PDZ scaffold protein 1): PMID 28235801
- SMAD4 (SMAD family member 4): PMID 20565773
- PTGER1 (prostaglandin E receptor 1): PMID 11751431
- SOD2 (superoxide dismutase 2): PMID 23964924
